Set: signal complex assembly
Species: Homo sapiens
Database: Harmonizome dataset GO Biological Process Annotations 2015
Description: The aggregation, arrangement and bonding together of a set of components to form a complex capable of relaying a signal within a cell. (Gene Ontology, GO_0007172)
Link: http://amigo.geneontology.org/amigo/term/GO:0007172
Set type: biological process

Genes (8):
CD3E, MAPK8IP2, NCK1, NCK2, PTK2, PTK2B, PXN, SRC
